Organism: Canis lupus familiaris
Source: Gene Ontology annotations
Aspect: biological process
Evidence codes: IEA electronic annotation

Genes annotated directly (2):
- VCP (valosin containing protein): involved in, IEA
- NOP53 (NOP53 ribosome biogenesis factor): involved in, IEA

GO term: positive regulation of protein K63-linked deubiquitination
Any process that activates or increases the frequency, rate or extent of protein K63-linked deubiquitination.
Identifier: GO:1903006
Synonyms: up regulation of protein K63-linked deubiquitination; up-regulation of protein K63-linked deubiquitination; upregulation of protein K63-linked deubiquitination
Parent terms: is a positive regulation of protein deubiquitination; is a regulation of protein K63-linked deubiquitination
Regulates: positively regulates protein K63-linked deubiquitination
